mitochondrial metabolism variant WBPhenotype:0001282
Caenorhabditis elegans, WormEnrichr library Phenotypes WormBase 2018

Set type: genes associated with a phenotype

Genes (35):
- acy-3 (adenylate cyclase)
- age-1 (Phosphatidylinositol 3-kinase age-1)
- clk-1 (NADPH-dependent 3-demethoxyubiquinone 3-hydroxylase, mitochondrial)
- coq-1 (All trans-polyprenyl-diphosphate synthase PDSS1)
- coq-2 (4-hydroxybenzoate polyprenyltransferase, mitochondrial)
- coq-3 (Ubiquinone biosynthesis O-methyltransferase, mitochondrial)
- coq-4 (Ubiquinone biosynthesis protein coq-4, mitochondrial)
- coq-5 (2-methoxy-6-polyprenyl-1,4-benzoquinol methylase, mitochondrial)
- coq-6 (Ubiquinone biosynthesis monooxygenase COQ6, mitochondrial)
- coq-8 (Atypical kinase coq-8, mitochondrial)
- cox-4 (Cytochrome c oxidase subunit 4)
- cox-5A (Cytochrome c oxidase subunit 5A, mitochondrial)
- daf-16 (Forkhead box protein O)
- daf-2 (Insulin-like receptor subunit beta;Protein kinase domain-containing protein;receptor protein-tyrosine kinase)
- drp-1 (Dynamin-1-like protein drp-1)
- fbxl-3 (Putative RNA-binding protein EEED8.10)
- fzo-1 (Transmembrane GTPase fzo-1)
- immt-1 (MICOS complex subunit MIC60-1)
- isp-1 (Cytochrome b-c1 complex subunit Rieske, mitochondrial)
- mecr-1 (Enoyl-)
- mev-1 (Succinate dehydrogenase cytochrome b560 subunit, mitochondrial)
- moma-1 (MICOS complex subunit MIC27)
- nnt-1 (NAD(P) transhydrogenase, mitochondrial)
- pink-1 (Serine/threonine-protein kinase pink-1, mitochondrial)
- pmk-1 (Mitogen-activated protein kinase pmk-1)
- R13H8.3 (ncRNA)
- R13H8.4 (ncRNA)
- R13H8.5 (ncRNA)
- rict-1 (RICTOR_N domain-containing protein;Rapamycin-insensitive companion of mTOR domain-containing protein)
- sek-1 (Dual specificity mitogen-activated protein kinase kinase sek-1)
- sgk-1 (Serine/threonine-protein kinase sgk-1)
- tag-307 (ApaG domain-containing protein)
- tin-10 (Mitochondrial import inner membrane translocase subunit Tim10)
- tin-9.1 (Mitochondrial import inner membrane translocase subunit Tim9)
- W09H1.4 (DUF1902 domain-containing protein)
